Curated Gene Ontology annotations of one organism
Evidence codes: ISS sequence or structural similarity

host cell cytoplasm (cellular component, GO:0030430)
- N (Nucleoprotein): located in, ISS

GTPase activity (molecular function, GO:0003924)
- L (RNA-directed RNA polymerase L): enables, ISS

Organism: Phocine morbillivirus
